# acute promyelocytic leukemia cell

Organism: Homo sapiens
Source: TISSUES (Jensen lab), knowledge channel; confidence from 1 to 5
Aspect: BrendaTissueOBO

A subtype of acute myelogenous leukemia (AML), a cancer of the blood and bone marrow. In APL, there is an abnormal accumulation of immature granulocytes called promyelocytes.

Genes annotated directly: confidence 4, UniProtKB-RC (35):
- EGLN1 (egl-9 family hypoxia inducible factor 1)
- CACYBP (calcyclin binding protein)
- LY6E (lymphocyte antigen 6 family member E)
- HTATSF1 (HIV-1 Tat specific factor 1)
- SSU72 (SSU72 homolog, RNA polymerase II CTD phosphatase)
- MRPL16 (mitochondrial ribosomal protein L16)
- PRG2 (proteoglycan 2, pro eosinophil major basic protein)
- P2RY11 (purinergic receptor P2Y11)
- DESI2 (desumoylating isopeptidase 2)
- ZNF706 (zinc finger protein 706)
- MLX (MAX dimerization protein MLX)
- LYAR (Ly1 antibody reactive)
- CD33 (CD33 molecule)
- MLST8 (MTOR associated protein MLST8)
- PHACTR3 (phosphatase and actin regulator 3)
- POMP (proteasome maturation protein)
- CCDC85B (coiled-coil domain containing 85B)
- ACOT13 (acyl-CoA thioesterase 13)
- BCAP31 (B cell receptor associated protein 31)
- TRPM2 (transient receptor potential cation channel subfamily M member 2)
- OS9 (OS9 endoplasmic reticulum lectin)
- TMCO1 (transmembrane and coiled-coil domains 1)
- HMGN3 (high mobility group nucleosomal binding domain 3)
- CHMP5 (charged multivesicular body protein 5)
- IER2 (immediate early response 2)
- CKS1B (CDC28 protein kinase regulatory subunit 1B)
- VASP (vasodilator stimulated phosphoprotein)
- LGALS1 (galectin 1)
- PPAN (peter pan homolog)
- PTPMT1 (protein tyrosine phosphatase mitochondrial 1)
- SCARB1 (scavenger receptor class B member 1)
- CD14 (CD14 molecule)
- DYRK1A (dual specificity tyrosine phosphorylation regulated kinase 1A)
- MYC (MYC proto-oncogene, bHLH transcription factor)
- MPC1 (mitochondrial pyruvate carrier 1)

Identifier: BTO:0004585
Parent terms: is a acute myeloid leukemia cell
